Cell type: Memory T cell, Bronchus
Species: Homo sapiens
Database: CellMarker 2.0
Cell Ontology: CL:0000813
Papers: Follicular Helper–like T Cells in the Lung Highlight a Novel Role of B Cells in Sarcoidosis. American journal of respiratory and critical care medicine 2021 (PMID 34534436)
Tissue: Bronchus
Condition: normal

Marker genes (1):
- CD4 (CD4 molecule): experiment (PMID 34534436)
